Organism: Drosophila melanogaster
Source: Gene Ontology annotations
Aspect: biological process
Evidence codes: IMP mutant phenotype; TAS traceable author statement

Genes annotated directly (8):
- hid (head involution defective): involved in, IMP PMID:18688282
- Debcl (Death executioner Bcl-2): involved in, IMP PMID:10801447
- p53 (p53): involved in, TAS PMID:12006672; IMP PMID:17310982; IMP PMID:18688282
- Rbf (Retinoblastoma-family protein): involved in, IMP PMID:18688282
- nbs (nbs): involved in, IMP PMID:16710445
- Dp (DP transcription factor): involved in, IMP PMID:18688282
- lok (loki): involved in, IMP PMID:11728459; IMP PMID:12172011
- rpr (reaper): involved in, IMP PMID:18688282

Further genes annotated to more specific terms (2):
hpo wts

GO term: intrinsic apoptotic signaling pathway in response to DNA damage
The series of molecular signals in which an intracellular signal is conveyed to trigger the apoptotic death of a cell. The pathway is induced by the detection of DNA damage, and ends when the execution phase of apoptosis is triggered.
Identifier: GO:0008630
Parent terms: is a DNA damage response; is a intrinsic apoptotic signaling pathway
Child terms with annotated genes: intrinsic apoptotic signaling pathway in response to DNA damage by p53 class mediator (3)
